Organism: Rattus norvegicus
Source: Rat Genome Database Pathway Ontology annotations
Evidence codes: ISS sequence or structural similarity

Genes annotated directly (7):
- Apoc1 (apolipoprotein C1): ISS PMID:10073946
- Apoa4 (apolipoprotein A4): ISS PMID:16011471
- Apoc3 (apolipoprotein C3): ISS PMID:10073946
- Apob (apolipoprotein B): ISS PMID:16011471
- Apoe (apolipoprotein E): ISS PMID:16011471
- Apoc2 (apolipoprotein C2): ISS PMID:10073946
- Apoa1 (apolipoprotein A1): ISS PMID:16011471

Further genes annotated to more specific terms (1):
- Abca1 (ATP binding cassette subfamily A member 1)

Pathway: altered lipoprotein metabolic pathway
Those lipoprotein metabolic pathways that deviate from what their normal course should be. Aberrant lipoprotein metabolic pathways, alone or in combination with other pathways underlie several diseases.
Identifier: PW:0000484
Parent terms: is a lipoprotein metabolic pathway; is a altered lipid metabolic pathway
Child terms with annotated genes: altered reverse cholesterol transport pathway (1)
